CD96 (Homo sapiens): relations recorded in curated interaction databases

CD96 interacts with ADGRV1 (BioGRID) [PMID 26186194]; CLSTN1 (BioGRID) [PMID 26186194]; FAT1 (BioGRID) [PMID 26186194]; HSPA1A (BioGRID) [PMID 26186194, 28514442, 33961781]; HSPA1B (BioGRID) [PMID 26186194, 28514442, 33961781]; HSPA7 (BioGRID) [PMID 26186194, 28514442, 33961781]; KCMF1 (BioGRID) [PMID 26186194]; LAMB1 (BioGRID) [PMID 26186194]; NIPSNAP2 (BioGRID) [PMID 26186194]; NOMO1 (IntAct/BioGRID) [PMID 28514442, 33961781]; NPTX1 (IntAct/BioGRID) [PMID 26186194, 28514442, 33961781]; PVR (BioGRID/HPRD) [PMID 19056733, 26186194, 33961781]; PXDN (BioGRID) [PMID 26186194]; SQSTM1 (IntAct/BioGRID) [PMID 28514442, 33961781]; TMEM160 (IntAct/BioGRID) [PMID 26186194, 28514442, 33961781]; TMEM260 (BioGRID) [PMID 33961781]; UBR4 (BioGRID) [PMID 26186194].